Gene set: 15902281-TableS1c
Species: Homo sapiens
Database: Harmonizome dataset GeneSigDB Published Gene Signatures
Study: PMID:15902281
Link: http://genesigdb.org/genesigdb/signaturedetail.jsp?signatureId=15902281-TableS1c
Set type: PubMedID
Association: gene-PubMedID associations by PubMedID of publication reporting gene signature
Measurement: association by data aggregation

Genes (231):
THSD1 NUFIP1 NUP58 GUCY1B2 TGDS MTUS2 TBC1D4 COL4A1 ARGLU1 RAP2A F7 ITGBL1 MICOS10P1 TBK1 SLITRK5 HSPH1 DCLK1 GTF2F2 TSC22D1 OLFM4 KCTD12 CDADC1 FRY MAB21L1 FLT3
CYSLTR2 MTRF1 PDS5B GJB2 RFXAP NACC2 UPF3A PSPC1 WDFY2 CUL4A ATP12A XPO4 KPNA3 PCDH20 MYO16 MTMR6 TFDP1 ATP11A DLEU2 ATP8A2 POSTN RB1 SPART EXOSC8 GJA3
ALOX5AP ZMYM2 NBEA GRK1 INTS6 UTP14C RCBTB1 RPL21 DLEU1 SAP18 GRTP1 BRCA2 WASF3 GTF3A DNAJC3 SPRYD7 PIBF1 ZC3H13 SLC25A15 CCNA1 MED4 DHRS12 DCT SCEL CRYL1
CCDC70 MLNR PCID2 SUPT20H CNMD MPHOSPH8 NUDT15 LRCH1 PCDH17 POGLUT2 LPAR6 DIAPH3 UGGT2 PROSER1 N4BP2L2 UBL3 LIG4 EPSTI1 LHFPL6 RAB20 ELF1 DZIP1 MCF2L-AS1 DCUN1D2 SMAD9
FLT1 SLC15A1 BORA VWA8 RNF6 SUGT1 SLC9D1 ENOX1 POLR1D SUCLA2 AKAP11 COG3 MICU2 FNDC3A RFC3 FOXO1 ESD GJB6 CPAP CKAP2 RCBTB2 F10 SACS RASA3 CLDN10
BTF3P11 KLF5 GPC6 COL4A2 TPT1 HMGB1 RGCC PRDX2 PABPC3 TM9SF2 DOCK9 TUBGCP3 SPRY2 HTR2A EFNB2 FGF14 FARP1 MYCBP2 RNASEH2B SGCG ATP7B LCP1 WBP4 ALG5 GPC5
POU4F1 ERCC5 TRPC4 GPR18 POMP NAA16 NUS1P3 PCDH9 NAXD KCNRG TDRD3 ANKRD10 ARHGEF7 COG6 ZIC2 ZMYM5 PROZ UFM1 TNFSF11 IL17D SOX21 NEK3 RBM26 PCCA CAB39L
LATS2 FGF9 CLN5 SLC46A3 DIS3 MTIF3 SLC10A2 MIPEP SLC7A1 IPO5 GPALPP1 N4BP2L1 UCHL3 PCDH8 PHF11 TNFSF13B KLHL1 TNFRSF19 NDFIP2 RNF17 IRS2 IFT88 LMO7 SOHLH2 PARP4P2
KMT5A DACH1 CARS2 KLF12 STARD13 MCF2L TUBA3C KL ABCC4 TPP2 EDNRB USPL1 ITM2B STK24 OBI1 RUBCNL TRIM13 ING1 CDX2 LAMP1 DNAJC15 CDC16 ATP4B CPB2 GPR12
BIVM GPR183 MRPS31 PDX1 TEX30 MBNL2
